Organism: Mus musculus
Source: MSigDB 2026.2.Mm, GO molecular function

Members (186):
Pmpcb Cndp1 Mmp17 Agbl3 Ecel1 Mme Adam10 Tll1 Agbl1 Ide Pepd Eif3f Mmp14 Eif3h Nrdc Pmpca Ace3 Adam25 Cndp2 Mmp23 Naalad2 Adam2 Prep Enpep Adamts4
Adam34l Ece2 Atp23 Adam26a Adamts1 Adamts19 Adam15 Thop1 Adam11 Agbl2 Mep1b Cirop Aopep Mmp2 Mmp3 Adam12 Mmp8 Adam29 Adam20 Yme1l1 Npepps Vash2 Mmp15 Mmp27 Dnpep
Adamts14 Bmp1 Adam5 Mmel1 Adam19 Dpep1 Cpa3 Amz2 Brcc3 Lvrn Anpep Adamts7 Mmp9 Adam4 Adam9 Adam7 Agtpbp1 Stambp Cpa1 Adam26b Adam32 Cpa4 Trhde Afg3l2 Ace
Xpnpep1 Mmp11 Cpz Mmp13 Lmln Adamts17 Adam6a Amz1 Mmp28 Mmp24 Adamts18 Mmp16 Adam21 Mpnd Adam6b Adam1a Nln Pappa Dpp3 Metap1d Mmp19 Lta4h Adam34 Metap2 Lap3
Spg7 Adam28 Rce1 Folh1 Astl Mysm1 Mbtps1 Ermp1 Mmp1b Adamts5 Gm4787 Afg3l1 Eef1ece2 Adam17 Adamts15 Lnpep Cpn1 Tll2 Vash1 Mmp25 Uqcrc2 Adam22 Xpnpep3 Adam3 Oma1
Prcp Stambpl1 Dpep2 Trabd2b Cpm Xpnpep2 Phex Kel Cpa6 Cpd Mmp12 Mmp20 Adamts2 Cpb2 Cpa2 Adamdec1 Rnpep Mep1a Pitrm1 Adam18 Adamts8 Cops5 Mipep Adam24 Adam39
Cpe Metap1 Mmp7 Cpa5 Agbl4 Adamts10 Adamts12 Adamts3 Adamts16 Mmp21 Mbtps2 Adamts6 Adamts20 Ace2 Adam33 Adam30 Cpq Adam1b Sprtn Pappa2 Rnpepl1 Adam8 Erap1 Cpb1 Zmpste24
Agbl5 Psmd14 Adam23 Nudt16 Mmp10 Ybey Adamts9 Matcap1 Ece1 Adamts13 Brcc3dc

Set: GOMF_METALLOPEPTIDASE_ACTIVITY
metallopeptidase activity
Exact source: GO:0008237
